SPHK1 (Homo sapiens): relations recorded in curated interaction databases

SPHK1 interacts with ACACA (IntAct) [PMID 25216046]; ACTB (IntAct) [PMID 25216046]; ACTG1 (IntAct) [PMID 25216046]; AFG2B (BioGRID) [PMID 33961781]; AIF1L (IntAct) [PMID 25216046]; ALDH3B1 (BioGRID) [PMID 33961781]; ANKRD40 (BioGRID) [PMID 33961781]; ARMCX3 (IntAct) [PMID 25216046]; ARPC3 (IntAct) [PMID 25216046]; ARPC5L (IntAct) [PMID 25216046]; BAG2 (IntAct) [PMID 25216046]; BAG5 (BioGRID) [PMID 33961781]; BECN1 (BioGRID) [PMID 28521610]; BIRC3 (BioGRID) [PMID 24464131]; CCZ1 (BioGRID) [PMID 33961781]; CCZ1B (BioGRID) [PMID 33961781]; CIT (IntAct) [PMID 25216046]; CSRP1 (IntAct) [PMID 25216046]; CTNND2 (HPRD) [PMID 15193146]; CTSB (IntAct/HPRD) [PMID 15710602, 17064696]; CTU1 (BioGRID) [PMID 33961781]; CTU2 (BioGRID) [PMID 33961781]; CYLD (IntAct/BioGRID) [PMID 26186194, 28514442, 33961781]; DBN1 (IntAct) [PMID 25216046]; DCXR (IntAct/BioGRID) [PMID 25216046, 26186194, 28514442, 33961781].
SPHK1 interacts with DHPS (IntAct/BioGRID) [PMID 26186194, 28514442]; DPM1 (IntAct) [PMID 25216046]; DPP7 (IntAct) [PMID 25216046]; DSTN (IntAct) [PMID 25216046]; EEF1A1 (IntAct) [PMID 20838377]; EP300 (IntAct/BioGRID) [PMID 22227192, 24759103]; FHL2 (IntAct) [PMID 16888242]; FYN (IntAct/HPRD) [PMID 16316995]; GALK1 (IntAct) [PMID 25216046]; GRB2 (IntAct) [PMID 25216046]; H4C1 (IntAct) [PMID 24759103]; H4C11 (IntAct) [PMID 24759103]; H4C12 (IntAct) [PMID 24759103]; H4C13 (IntAct) [PMID 24759103]; H4C14 (IntAct) [PMID 24759103]; H4C15 (IntAct) [PMID 24759103]; H4C16 (IntAct) [PMID 24759103]; H4C2 (IntAct) [PMID 24759103]; H4C3 (IntAct) [PMID 24759103]; H4C4 (IntAct) [PMID 24759103]; H4C5 (IntAct) [PMID 24759103]; H4C6 (IntAct) [PMID 24759103]; H4C8 (IntAct) [PMID 24759103]; H4C9 (IntAct) [PMID 24759103]; HNRNPA2B1 (IntAct) [PMID 25216046].
SPHK1 interacts with HP1BP3 (IntAct) [PMID 25216046]; HSPA8 (IntAct) [PMID 25216046]; HUWE1 (IntAct) [PMID 25216046]; KLHL5 (IntAct/BioGRID) [PMID 31652307]; KLHL8 (BioGRID) [PMID 33961781]; LAD1 (IntAct) [PMID 25216046]; LAMP2 (IntAct) [PMID 32814053]; LEMD3 (BioGRID) [PMID 33961781]; LLGL2 (IntAct) [PMID 25216046]; LTBP1 (IntAct) [PMID 25216046]; LYN (HPRD) [PMID 16316995]; MAD2L1 (IntAct) [PMID 25216046]; MAP1S (BioGRID) [PMID 33961781]; MARCKSL1 (IntAct) [PMID 25216046]; MBTPS1 (BioGRID) [PMID 17124500]; MYH9 (IntAct) [PMID 25216046]; MYO1B (IntAct) [PMID 25216046]; MYO1C (IntAct) [PMID 25216046]; MYO1D (IntAct) [PMID 25216046]; NUTF2 (HPRD) [PMID 12077123]; OAT (IntAct) [PMID 25216046]; PCK2 (IntAct) [PMID 25216046]; PDZK1 (IntAct) [PMID 25216046]; PPIP5K1 (BioGRID) [PMID 33961781]; PPM1G (IntAct/BioGRID) [PMID 25216046, 26186194].
SPHK1 interacts with PPP2R2A (IntAct) [PMID 25216046]; PRMT1 (IntAct) [PMID 25216046]; PSMA3 (IntAct) [PMID 25216046]; PSMA8 (IntAct) [PMID 25216046]; PSMB2 (IntAct) [PMID 25216046]; PSMB6 (IntAct) [PMID 25216046]; QTRT2 (BioGRID) [PMID 33961781]; RAB35 (IntAct) [PMID 25216046]; RARG (IntAct/BioGRID) [PMID 21988832]; RBM3 (IntAct) [PMID 25216046]; RDH11 (BioGRID) [PMID 33961781]; RIGI (BioGRID) [PMID 32513696]; ROCK2 (IntAct) [PMID 25216046]; RPS6KC1 (BioGRID) [PMID 12077123]; SH3GLB1 (IntAct) [PMID 32814053]; SMARCD1 (BioGRID) [PMID 33961781]; SMG8 (BioGRID) [PMID 33961781]; SP6 (IntAct) [PMID 24759103]; SPHKAP (IntAct/HPRD) [PMID 12080051]; SQSTM1 (IntAct) [PMID 25216046]; STAU1 (IntAct) [PMID 25216046]; SVIL (IntAct) [PMID 25216046]; TAF4 (IntAct) [PMID 25216046]; TMOD3 (IntAct) [PMID 25216046]; TOMM22 (BioGRID) [PMID 33961781].
SPHK1 interacts with TOP3B (BioGRID) [PMID 35748872]; TRAF2 (BioGRID/HPRD) [PMID 11777919, 25716317, 28521610]; TRAF6 (IntAct/BioGRID/HPRD) [PMID 17124500]; TTC1 (BioGRID) [PMID 33961781]; TUBB8 (BioGRID) [PMID 33961781]; TUFM (IntAct) [PMID 25216046]; WRAP53 (BioGRID) [PMID 33961781].